microRNA set: chromatin binding (GO:0003682)
Species: Rattus norvegicus
Database: miEAA, GO Annotations indirect mature

microRNAs (40):
rno-miR-34a-3p rno-miR-7a-5p rno-miR-200a-3p rno-miR-30a-5p rno-miR-101a-3p rno-miR-133a-5p rno-miR-29a-3p rno-miR-9a-5p rno-miR-195-5p rno-miR-34a-5p rno-miR-128-3p rno-miR-1-3p rno-miR-181a-5p rno-miR-190a-5p rno-miR-27a-3p rno-miR-182 rno-miR-21-5p rno-miR-30c-5p rno-miR-206-3p rno-miR-18a-5p rno-miR-338-3p rno-miR-96-5p rno-miR-107-3p rno-miR-132-3p rno-miR-146a-5p
rno-miR-27a-5p rno-miR-31a-5p rno-miR-127-3p rno-miR-200c-3p rno-miR-200b-3p rno-miR-124-3p rno-miR-383-5p rno-miR-25-3p rno-miR-29b-3p rno-miR-7b rno-miR-503-5p rno-miR-19b-3p rno-miR-30b-5p rno-miR-429 rno-miR-103-3p
